Organism: Bos taurus
Source: Gene Ontology annotations
Aspect: biological process
Evidence codes: IBA biological aspect of ancestor; ISS sequence or structural similarity

Genes annotated directly (2):
- CLSTN3 (calsyntenin 3): involved in, ISS
- PTPN13 (protein tyrosine phosphatase non-receptor type 13): involved in, IBA

GO term: negative regulation of excitatory synapse assembly
Any process that stops, prevents or reduces the frequency, rate or extent of excitatory synapse assembly.
Identifier: GO:1904890
Synonyms: down regulation of excitatory synapse assembly; down regulation of excitatory synapse formation; down-regulation of excitatory synapse assembly; down-regulation of excitatory synapse formation; downregulation of excitatory synapse assembly; downregulation of excitatory synapse formation
Parent terms: is a negative regulation of synapse assembly; is a regulation of excitatory synapse assembly
Regulates: negatively regulates excitatory synapse assembly
